GO term: recycling endosome
Species: Mus musculus
Database: Gene Ontology annotations
Description: An organelle consisting of a network of tubules that functions in targeting molecules, such as receptors transporters and lipids, to the plasma membrane.
Identifier: GO:0055037
Synonyms: endosomal recycling compartment
Parent terms: is a endosome
Child terms with annotated genes: recycling endosome lumen (1); recycling endosome membrane (101); peri-centrosomal recycling endosome (1); postsynaptic recycling endosome (13); EARP complex (5)
Aspect: cellular component
Evidence codes: EXP inferred from experiment; IBA biological aspect of ancestor; IDA direct assay; IEA electronic annotation; ISO sequence orthology; ISS sequence or structural similarity

Genes annotated directly (52):
- 2610528J11Rik (RIKEN cDNA 2610528J11 gene): located in, EXP PMID:24710541; IEA
- Abcg1 (ATP binding cassette subfamily G member 1): located in, IDA PMID:16556852
- Ackr3 (atypical chemokine receptor 3): located in, EXP PMID:21220100; IEA; ISO
- Amotl2 (angiomotin-like 2): located in, ISS; IEA
- Ank2 (ankyrin 2, brain): located in, EXP PMID:27718357; IEA
- App (amyloid beta precursor protein): located in, IDA PMID:23931995
- Aqp2 (aquaporin 2): located in, IDA PMID:10191086
- Arhgap44 (Rho GTPase activating protein 44): located in, EXP PMID:23739967; IEA
- Bace1 (beta-site APP cleaving enzyme 1): located in, IDA PMID:23931995; ISS; IEA; ISO
- Clcn3 (chloride channel, voltage-sensitive 3): located in, IDA PMID:28972156
- Dennd6b (DENN domain containing 6B): is active in, IBA | located in, IEA
- Ehbp1l1 (EH domain binding protein 1-like 1): located in, EXP PMID:26833786; IEA
- Fer1l6 (fer-1 like family member 6): located in, ISS; IEA
- Gpr161 (G protein-coupled receptor 161): is active in, IDA PMID:23332756; IBA
- Itgb1 (integrin beta 1 (fibronectin receptor beta)): located in, EXP PMID:21768292; EXP PMID:8567725; IEA; ISO
- Kcnk1 (potassium channel, subfamily K, member 1): located in, EXP PMID:15540117; IEA; ISO
- Mcoln2 (mucolipin 2): located in, IDA (part of microglial cell) PMID:26432893; IDA (part of macrophage) PMID:26432893
- Micall2 (MICAL-like 2): located in, EXP PMID:16525024; IDA PMID:18094055; IEA
- Myo5a (myosin VA): colocalizes with, ISO | located in, ISO
- Pank1 (pantothenate kinase 1): located in, EXP PMID:23152917; IDA PMID:23152917; IEA; ISO
- Pla2g5 (phospholipase A2, group V): located in, EXP PMID:16407308; IEA
- Rab11a (RAB11A, member RAS oncogene family): located in, IDA PMID:19061864; IDA PMID:21291502; IDA PMID:24035762; ISO; 2 more
- Rab11b (RAB11B, member RAS oncogene family): is active in, IBA | located in, IDA PMID:21291502; IEA
- Rab11fip5 (RAB11 family interacting protein 5 (class I)): is active in, IBA | located in, IDA PMID:19335615
- Rab14 (RAB14, member RAS oncogene family): located in, IEA; ISS; ISO
- Rab17 (RAB17, member RAS oncogene family): located in, IDA PMID:21291502; IDA PMID:22291024; IDA PMID:9490718
- Rab4a (RAB4A, member RAS oncogene family): is active in, IBA | located in, ISO; ISO PMID:25799061
- Rab8a (RAB8A, member RAS oncogene family): located in, IDA PMID:18094055; IDA PMID:19061864
- Rap2a (RAS related protein 2a): located in, IDA PMID:19061864; IEA; ISO; ISO PMID:19061864
- Rap2b (RAP2B, member of RAS oncogene family): located in, IDA PMID:19061864
- Rap2c (RAP2C, member of RAS oncogene family): located in, IDA PMID:19061864
- Rassf9 (Ras association (RalGDS/AF-6) domain family (N-terminal) member 9): is active in, IBA | located in, ISO
- Relch (RAB11 binding and LisH domain, coiled-coil and HEAT repeat containing): is active in, IBA | located in, IDA PMID:29514919; IEA; ISO
- Sh3tc2 (SH3 domain and tetratricopeptide repeats 2): located in, IDA PMID:19805030; IEA; ISO
- Slc11a2 (solute carrier family 11 (proton-coupled divalent metal ion transporters), member 2): located in, IDA PMID:11739192; IDA PMID:16905747; IEA; ISO
- Slc1a1 (solute carrier family 1 (neuronal/epithelial high affinity glutamate transporter, system Xag), member 1): is active in, IDA PMID:20357106 | located in, IEA
- Slc31a1 (solute carrier family 31, member 1): located in, IDA PMID:24167251
- Slc31a2 (solute carrier family 31, member 2): located in, IDA PMID:24167251
- Slc9a6 (solute carrier family 9 (sodium/hydrogen exchanger), member 6): is active in, IBA | located in, IDA PMID:23303939; IDA PMID:24035762; ISO
- Slc9b2 (solute carrier family 9, subfamily B (NHA2, cation proton antiporter 2), member 2): located in, IDA PMID:32956652
- St8sia2 (ST8 alpha-N-acetyl-neuraminide alpha-2,8-sialyltransferase 2): located in, IDA PMID:23303939
- Syt11 (synaptotagmin XI): located in, IDA (part of bone marrow macrophage; part of phagocytic cup) PMID:23303671; IDA PMID:28686317
- Tbc1d14 (TBC1 domain family, member 14): is active in, IBA | located in, ISO
- Tfrc (transferrin receptor): located in, IDA (part of hippocampus) PMID:23395379; IDA (part of microglial cell) PMID:26432893; IDA (part of macrophage) PMID:26432893; ISO; 2 more
- Tnf (tumor necrosis factor): located in, IDA PMID:16282525
- Tnik (TRAF2 and NCK interacting kinase): located in, IEA; ISO PMID:19061864
- Trf (transferrin): is active in, IBA | located in, IDA (part of reticulocyte) PMID:11739192; IDA PMID:19061864; IEA; ISO
- Vamp3 (vesicle-associated membrane protein 3): located in, ISO; ISO PMID:19061864; ISO PMID:23269685
- Vps50 (VPS50 EARP/GARPII complex subunit): located in, ISS; IEA; ISO; ISO PMID:25799061
- Vps51 (VPS51 GARP complex subunit): located in, ISS; IEA; ISO; ISO PMID:25799061
- Vps53 (VPS53 GARP complex subunit): located in, ISS; IEA; ISO; ISO PMID:25799061
- Washc1 (WASH complex subunit 1): is active in, IBA | located in, IDA PMID:19922875; ISO

Genes annotated directly: located in, IEA; ISO (16):
- Ap1g1 (adaptor protein complex AP-1, gamma 1 subunit)
- Atp9a (ATPase, class II, type 9A)
- Cftr (CF transmembrane conductance regulator)
- Dync1i1 (dynein cytoplasmic 1 intermediate chain 1)
- Hfe (homeostatic iron regulator)
- Ldlrap1 (low density lipoprotein receptor adaptor protein 1)
- Lmtk2 (lemur tyrosine kinase 2)
- Optn (optineurin)
- Ran (RAN, member RAS oncogene family)
- Slc30a10 (solute carrier family 30, member 10)
- Snf8 (SNF8, ESCRT-II complex subunit, homolog (S. cerevisiae))
- Stx8 (syntaxin 8)
- Tuba1a (tubulin, alpha 1A)
- Tubg1 (tubulin, gamma 1)
- Vipas39 (VPS33B interacting protein, apical-basolateral polarity regulator, spe-39 homolog)
- Vps33b (vacuolar protein sorting 33B)

Genes annotated directly: located in, ISS; ISO (4):
- Abcb11 (ATP-binding cassette, sub-family B member 11)
- Stx6 (syntaxin 6)
- Clcn4 (chloride channel, voltage-sensitive 4)
- Stx12 (syntaxin 12)

Genes annotated directly: located in, ISO (19):
- Grip1 (glutamate receptor interacting protein 1)
- 1700009N14Rik (RIKEN cDNA 1700009N14 gene)
- Gnas (GNAS complex locus)
- Or2a7 (olfactory receptor family 2 subfamily A member 7)
- Bloc1s2 (biogenesis of lysosomal organelles complex-1, subunit 2)
- Rab5a (RAB5A, member RAS oncogene family)
- Vti1b (vesicle transport through interaction with t-SNAREs 1B)
- Stx7 (syntaxin 7)
- Vps16 (VSP16 CORVET/HOPS core subunit)
- Vamp8 (vesicle-associated membrane protein 8)
- Rasl2-9 (RAS-like, family 2, locus 9)
- Myo5b (myosin VB)
- Gria1 (glutamate receptor, ionotropic, AMPA1 (alpha 1))
- Rab29 (RAB29, member RAS oncogene family)
- Tubgcp4 (tubulin, gamma complex component 4)
- Cacfd1 (calcium channel flower domain containing 1)
- Uts2r (urotensin 2 receptor)
- Usp32 (ubiquitin specific peptidase 32)
- Fcgr2b (Fc receptor, IgG, low affinity IIb)

Genes annotated directly: is active in, IBA | located in, ISS; IEA; ISO (6):
Atp11a, Dennd6a, Pheta2, Pheta1, Rab10, Entr1

Genes annotated directly: is active in, IBA | located in, IEA; ISO (5):
Atp11b Cd22 Rab4b Rep15 Slc9a9

Genes annotated directly: located in, ISS; IEA; ISO (23):
- Ackr2 (atypical chemokine receptor 2)
- Arfgef2 (ARF guanine nucleotide exchange factor 2)
- Avl9 (AVL9 cell migration associated)
- Cln3 (CLN3 lysosomal/endosomal transmembrane protein, battenin)
- Commd1 (COMM domain containing 1)
- Dennd2b (DENN domain containing 2B)
- Dnm2 (dynamin 2)
- Gper1 (G protein-coupled estrogen receptor 1)
- Inpp5f (inositol polyphosphate-5-phosphatase F)
- Itsn1 (intersectin 1 (SH3 domain protein 1A))
- Lztr1 (leucine-zipper-like transcriptional regulator, 1)
- Mctp1 (multiple C2 domains, transmembrane 1)
- Pla2g3 (phospholipase A2, group III)
- Rab11fip1 (RAB11 family interacting protein 1 (class I))
- Rab11fip3 (RAB11 family interacting protein 3 (class II))
- Rab13 (RAB13, member RAS oncogene family)
- Snx32 (sorting nexin 32)
- Sorl1 (sortilin-related receptor, LDLR class A repeats-containing)
- Tbc1d17 (TBC1 domain family, member 17)
- Tmem230 (transmembrane protein 230)
- Tmub1 (transmembrane and ubiquitin-like domain containing 1)
- Tpp1 (tripeptidyl peptidase I)
- Vps52 (VPS52 GARP complex subunit)

Genes annotated directly: located in, IEA (10):
Ackr1, Ackr4, Adamts9, Lamp5, Nisch, Rabep1, Rabgef1, Rnf11, Sgk3, Unc13d

Genes annotated directly: is active in, IBA (10):
- Atp11c (ATPase, class VI, type 11C)
- Fchsd1 (FCH and double SH3 domains 1)
- Fchsd2 (FCH and double SH3 domains 2)
- Inhca (inhibitor of carbonic anhydrase)
- Ltf (lactotransferrin)
- Meltf (melanotransferrin)
- Rab25 (RAB25, member RAS oncogene family)
- Slc9a7 (solute carrier family 9 (sodium/hydrogen exchanger), member 7)
- Tbc1d12 (TBC1D12: TBC1 domain family, member 12)
- Wipf3 (WAS/WASL interacting protein family, member 3)

Genes annotated directly: located in, ISO; IEA (8):
- Agtr1a (angiotensin II receptor, type 1a)
- Arf6 (ARF GTPase 6)
- Atg9a (autophagy related 9A)
- Eea1 (early endosome antigen 1)
- Fig4 (FIG4 phosphoinositide 5-phosphatase)
- Gga3 (golgi associated, gamma adaptin ear containing, ARF binding protein 3)
- Mlc1 (megalencephalic leukoencephalopathy with subcortical cysts 1 homolog (human))
- Ntrk1 (neurotrophic tyrosine kinase, receptor, type 1)

Further genes annotated to more specific terms (61):
Abhd17a Abhd17b Abhd17c Acap1 Akap5 Ap3m1 Atg9b Atp13a3 Atp13a4 Baiap3 Bok Cd274 Clip3 Cmtm6 Dync1li1 Ehd1 Ehd2 Ehd3 Ehd4 Eipr1 Entrep1 Fzd7 Gripap1 Inpp4a Insr
Ldlr Micall1 Mtmr4 Ndrg1 Neu3 Nsg1 Pacsin2 Pdlim4 Pigr Plekhb2 Rab11fip2 Rab11fip4 Rab12 Rac1 Rffl Scamp1 Scamp2 Scamp3 Scamp4 Scamp5 Slc26a7 Slc36a2 Slc39a4 Slc9a3 Slc9a5
Snx18 Snx27 Sorcs2 Stx11 Syt5 Tpcn1 Vps13b Vps26b Wipi1 Zdhhc2 Zfyve27
